Organism: Danio rerio
Source: Alliance of Genome Resources disease annotations
Evidence codes: IEA electronic annotation

Associated genes (1):
- pex26 (peroxisomal biogenesis factor 26): implicated via orthology, IEA based on PEX26 (Hsa)

Disease: peroxisome biogenesis disorder 7B
A peroxisomal biogenesis disorder that is characterized by the overlapping phenotypes of neonatal adrenoleukodystrophy and infantile Refsum disease and that has material basis in homozygous or compound heterozygous mutation in the PEX26 gene on chromosome 22q11.21.
Identifier: DOID:0081436
Synonyms: PBD7B
Parent terms: is a autosomal recessive disease; is a peroxisomal biogenesis disorder
